larval ventral nerve cord
Drosophila melanogaster, FlyBase phenotype annotations (phenotypic class, or the anatomical structure affected)

Region of the larval central nervous system posterior to the gnathal neuromeres (Clark et al., 2018; Eschbach and Zlatic, 2020; Miroschnikow et al., 2020). It consists of three thoracic neuromeres, eight abdominal neuromeres and a terminal plexus (Clark et al., 2018).

Identifier: FBbt:00001102
Synonyms: larval ventral ganglion; vnc
Parent terms: is a ventral nerve cord; is a ganglion; is a ventral ectoderm derivative; part of larval central nervous system
Child terms with annotated genes: larval ventral nerve cord commissure (29); larval A-subperineurial glial cell (6); lateral ventral subperineurial glial cell (4); larval fpCC neuron (1); RP neuron (92); EG neuron (2); larval intersegmental nerve root (2); larval Basin neuron (1); larval nociceptive neuropil (3); larval VNC neuropil glial cell (5); larval abdominal neuromere (8); cell body rind of larval ventral nerve cord (4); larval Goro neuron (2); embryonic/larval midline of ventral nerve cord (1)

Genes whose perturbation gives this phenotype (96):
- 18w (18 wheeler): 18w<js3> PMID:38996053
- Abl (Abl tyrosine kinase): Abl<2> (embryonic stage) PMID:19217428; Abl<4> (embryonic stage 15) PMID:31318326; Abl<ΔCR1.EGFP> (embryonic stage 15) PMID:31318326
- AIF (Apoptosis inducing factor): AIF<T52> PMID:18309327
- alphaTub67C (alpha-Tubulin at 67C): αTub67C<Tom-3a> (maternal effect) PMID:9490633
- ana3 (anastral spindle 3): ana3<unspecified> PMID:36970983
- aos (argos): aos<hs.PF> (heat sensitive) PMID:9367434; aos<hs.PSa> PMID:9367434
- apt (apontic): apt<MY7919> PMID:11438940; apt<MT287> PMID:11438940
- Atg1 (Autophagy-related 1): Atg1<unspecified> PMID:19056884
- Atg9 (Autophagy-related 9): Atg9<B5> (embryonic stage) PMID:31740789
- atl (atlastin): atl<R192Q> (third instar larval stage) PMID:33177972; atl<M383T> (third instar larval stage) PMID:33177972
- aux (auxilin): aux<I670K> (maternal effect) PMID:16682530
- C1GalTA (Core 1 Galactosyltransferase A): C1GalTA<2.1> PMID:18985719
- comm (commissureless): comm<1> PMID:12165468
- da (daughterless): da<5> PMID:1537435
- Dark (Death-associated APAF1-related killer): Dark<1> (larval stage) PMID:16533943; Dark<CD4> (larval stage) PMID:10559939; Dark<2> (larval stage) PMID:16533943; 3 more
- dib (disembodied): dib<unspecified> PMID:12676319
- dlg1 (discs large 1): dlg1<7> (larval stage) PMID:2471660
- drl (derailed): drl<R343> PMID:10591215
- Dronc (Death regulator Nedd2-like caspase): Dronc<51> (late embryonic stage, rescuable maternal effect) PMID:15572131
- egh (egghead): egh<7> (third instar larval stage) PMID:22493273; egh<7> (somatic clone) PMID:16979554; egh<62d18> (third instar larval stage) PMID:22493273
- egr (eiger): egr<1> (embryonic stage, conditional) PMID:25754009
- ems (empty spiracles): ems<2> PMID:2576012
- en (engrailed): en<54> PMID:17126316
- fand (fandango): fand<fas-2> PMID:9636088
- Fer1HCH (Ferritin 1 heavy chain homologue): Fer1HCH<00451> (embryonic stage) PMID:26192321
- Fer2LCH (Ferritin 2 light chain homologue): Fer2LCH<00035> (embryonic stage) PMID:26192321
- fra (frazzled): fra<957> (embryonic stage) PMID:26893348
- FucTA (alpha1,3-fucosyltransferase A): FutA<f03774> PMID:21203496
- GlcAT-P (Glucuronyltransferase P): GlcAT-P<brv3> (second instar larval stage) PMID:22132223; GlcAT-P<brv2> (second instar larval stage) PMID:22132223; GlcAT-P<brv1> (second instar larval stage) PMID:22132223; 5 more
- htl (heartless): htl<AB42> (embryonic stage) PMID:15708571
- if (inflated): if<SEF> PMID:9539430; if<L6> PMID:9539430; if<9> PMID:9539430; 42 more
- l(3)mbt (lethal (3) malignant brain tumor): l(3)mbt<ts1> (larval stage, heat sensitive) PMID:8507589
- LanA (Laminin A): LanA<160> (third instar larval stage) PMID:30260959
- Lkb1 (Lkb1 kinase): Lkb1<X5> PMID:16273080; Lkb1<4A4-2> PMID:16273080
- mam (mastermind): mam<8> PMID:1537435; mam<8> (embryonic stage) PMID:3130290; mam<48> (embryonic stage) PMID:3130290; 1 more
- Manf (Mesencephalic astrocyte-derived neurotrophic factor): Manf<Δ96> (embryonic stage 17, maternal effect) PMID:19164766
- Marf (Mitochondrial assembly regulatory factor): Marf<B> PMID:25313867
- Mical (Molecule interacting with CasL): Mical<unspecified> PMID:14976319
- Mitofilin (mitofilin): Mitofilin<LL02849> (third instar larval stage) PMID:29456190
- mud (mushroom body defect): mud<3> (embryonic stage) PMID:26893348
- mys (myospheroid): mys<11> PMID:8026331
- N (Notch): N<55e11> PMID:9178258
- nAChRalpha6 (nicotinic Acetylcholine Receptor alpha6): nAChRα6<DAS1> PMID:19944756
- Nmt (N-myristoyl transferase): Nmt<j1C7> PMID:11139338
- Nrg (Neuroglian): Nrg<l4> PMID:19502482
- Nrt (Neurotactin): Nrt<5> PMID:9491984
- Nrx-IV (Neurexin IV): Nrx-IV<4304> (embryonic stage) PMID:28602954
- numb (numb): numb<15> (somatic clone)
- oc (ocelliless): oc<hs.PR> (posterior) PMID:11466522; oc<hs.PR> (embryonic stage) PMID:9521908
- pav (pavarotti): pav<3C53> (embryonic stage) PMID:23979936
- pdm3 (pou domain motif 3): pdm3<1> PMID:22190420; pdm3<f00828> (third instar larval stage) PMID:29367405
- PDZ-GEF (PDZ domain-containing guanine nucleotide exchange factor): PDZ-GEF<Δ8> PMID:16818452; PDZ-GEF<Δ12> PMID:16818452; PDZ-GEF<Δ3> PMID:16818452; 4 more
- Pex1 (Peroxin 1): Pex1<s4868> (embryonic stage 15) PMID:21669930
- Pink1 (PTEN-induced putative kinase 1): Pink1<5> (third instar larval stage) PMID:29456190
- Pka-R2 (Protein kinase, cAMP-dependent, regulatory subunit type 2): Pka-R2<EP2162> PMID:14976319
- PlexA (Plexin A): PlexA<unspecified> PMID:14976319
- pnt (pointed): pnt<Δ88> PMID:9344536
- pod1 (pod1 coronin): pod1<Δ96> PMID:12948445
- Ppn (Papilin): Ppn<MI03189> PMID:38996053
- pros (prospero): pros<m1> PMID:1673362; pros<m2> PMID:1673362; pros<m3> PMID:1673362; 3 more
- ptc (patched): ptc<unspecified> PMID:15754211
- Pvr (PDGF- and VEGF-receptor related): Pvr<c02195> (embryonic stage) PMID:15708571
- Rap1 (Rap1 GTPase): Rap1<CD3> (germline clone, maternal effect) PMID:9927420
- repo (reversed polarity): repo<EX84> PMID:7768175; repo<EX52> PMID:7768175; repo<64> PMID:7607085; 2 more
- ripp (rippchen): ripp<unspecified> PMID:12676319
- roam (roaming): roam<1> PMID:9539434
- robo1 (roundabout 1): robo1<1> (embryonic stage) PMID:27539083; robo1<1> (embryonic stage) PMID:26362767; robo1<unspecified> PMID:11163264; 1 more
- robo2 (roundabout 2): robo2<unspecified> PMID:11163264; robo2<x135> PMID:11163264
- Rpn10 (Regulatory particle non-ATPase 10): Rpn10<Pw+> (larval stage) PMID:12584246
- S (Star): S<IIN> PMID:9344536
- sad (shadow): sad<unspecified> PMID:12676319
- SCAR (SCAR): SCAR<k13811> (rescuable maternal effect) PMID:11854309
- Sema1a (Semaphorin 1a): Sema1a<unspecified> PMID:14976319
- shd (shade): shd<unspecified> PMID:12676319
- sim (single-minded): sim<2> (embryonic stage) PMID:15708571
- sli (slit): sli<550> PMID:11404414; sli<1912> PMID:11404414; sli<F119> PMID:11404414; 9 more
- SmD3 (Small ribonucleoprotein particle protein SmD3): SmD3<k09540> PMID:12072471; SmD3<k11803> PMID:12072471
- spi (spitz): spi<1> (dorsal) PMID:10902722; spi<s3547> PMID:15229181
- spin (spinster): spin<EP822> (P-stage) PMID:11340170
- spo (spook): spo<unspecified> PMID:12676319
- Sps1 (Selenophosphate synthetase 1): Sps1<k11320> (larval stage) PMID:10444382
- spz3 (spatzle 3): spz3<EY06670> (first instar larval stage) PMID:29138279
- sro (shroud): sro<unspecified> PMID:12676319
- stc (shuttle craft): stc<3> (maternal effect) PMID:9683743
- stmA (stambha A): stmA<7> PMID:8150294; stmA<1> PMID:11910128; stmA<12> PMID:8150294
- Syx1A (Syntaxin 1A): Syx1A<Δ229> (maternal effect) PMID:8978057; Syx1A<Δ229> PMID:11717347
- Tbce (Tubulin-binding cofactor E): Tbce<Z0241> PMID:19297412; Tbce<LH15> PMID:19297412
- trol (terribly reduced optic lobes): trol<G0271> (third instar larval stage) PMID:28760813; trol<sd> (larval stage) PMID:28760813; trol<sd> (larval stage) PMID:7743929; 1 more
- tum (tumbleweed): tum<32a-20> (embryonic stage) PMID:23979936
- vn (vein): vn<ddd-3> (larval stage) PMID:6436086
- vnd (ventral nervous system defective): vnd<6> PMID:11793359; vnd<hs.PM> PMID:11793359
- vvl (ventral veins lacking): vvl<dfr-E82> (embryonic stage 14) PMID:16326080
- WASp (WASp): WASp<3> (rescuable maternal effect) PMID:11854309
- wg (wingless): wg<hs.PN> PMID:9518523
- wor (worniu): wor<1> PMID:15366015
- wts (warts): wts<x1> (somatic clone, third instar larval stage) PMID:26996505

Further genes annotated to more specific terms (97):
- tin (tinman)
- nub (nubbin)
- side (sidestep)
- stg (string)
- Ubx (Ultrabithorax)
- Eaat1 (Excitatory amino acid transporter 1)
- brat (brain tumor)
- ko (knockout)
- hb (hunchback)
- wit (wishful thinking)
- CCKLR-17D3 (Cholecystokinin-like receptor at 17D3)
- spdo (sanpodo)
- Rho1 (Rho1)
- mid (midline)
- jus (julius seizure)
- siz (schizo)
- pdm2 (POU domain protein 2)
- klu (klumpfuss)
- Ptp69D (Protein tyrosine phosphatase 69D)
- Galphai (G protein alpha subunit i)
- pins (partner of inscuteable)
- ex (expanded)
- mir-8 (mir-8 stem loop)
- loqs (loquacious)
- Alh (Alhambra)
- CCKLR-17D1 (Cholecystokinin-like receptor at 17D1)
- mmy (mummy)
- SoxN (SoxNeuro)
- Cdk1 (Cyclin-dependent kinase 1)
- Dr (Drop)
- Adf1 (Adh transcription factor 1)
- Tl (Toll)
- prd (paired)
- abd-A (abdominal A)
- ChAT (Choline acetyltransferase)
- Su(H) (Suppressor of Hairless)
- lbm (late bloomer)
- Hem (HEM-protein)
- Ace (Acetylcholine esterase)
- HGTX (HGTX)
- put (punt)
- CycA (Cyclin A)
- CycE (Cyclin E)
- Fas3 (Fasciclin 3)
- spen (split ends)
- gsb-n (gooseberry-neuro)
- jumu (jumeau)
- Sema2a (Semaphorin 2a)
- Ca-alpha1D (Ca[2+]-channel protein alpha[[1]] subunit D)
- Egfr (Epidermal growth factor receptor)
- gsb (gooseberry)
- Abd-B (Abdominal B)
- gkt (glaikit)
- rho (rhomboid)
- pum (pumilio)
- dnc (dunce)
- Ypel (Yippee-like)
- arm (armadillo)
- Ptp52F (Protein tyrosine phosphatase 52F)
- jing (jing)
- shot (short stop)
- RyR (Ryanodine receptor)
- caps (capricious)
- Con (Connectin)
- sav (salvador)
- Delta (delta)
- Fas2 (Fasciclin 2)
- tutl (turtle)
- ena (enabled)
- Rca1 (Regulator of cyclin A1)
- Atg7 (Autophagy-related 7)
- slp1 (sloppy paired 1)
- kuz (kuzbanian)
- ago (archipelago)
- Stacl (Stac-like)
- kay (kayak)
- trio (trio)
- gui (guillotined)
- slp2 (sloppy paired 2)
- Mad (Mothers against dpp)
- ind (intermediate neuroblasts defective)
- HSPC300 (Haematopoietic stem/progenitor cell protein 300)
- beta-Spec (beta Spectrin)
- hkb (huckebein)
- pygo (pygopus)
- eve (even skipped)
- D (Dichaete)
- fz (frizzled)
- Ppt1 (Palmitoyl-protein thioesterase 1)
- wrapper (wrapper)
- mats (mob as tumor suppressor)
- elav (embryonic lethal abnormal vision)
- ft (fat)
- insc (inscuteable)
- Trim9 (Tripartite motif containing 9)
- dock (dreadlocks)
- orb2 (orb2)
